Burkitt Leukemia
Homo sapiens, Harmonizome dataset DisGeNET Gene-Disease Associations

Link: https://www.disgenet.org/browser/0/1/0/C4721444
Set type: disease
Association: gene-disease associations curated from genetic association studies
Measurement: genetic association by data aggregation from genome-wide association and other genetic association studies

Genes (44):
- A4GALT (alpha 1,4-galactosyltransferase (P1PK blood group))
- ABL1 (ABL proto-oncogene 1, non-receptor tyrosine kinase)
- ARID1A (AT-rich interaction domain 1A)
- ASPG (asparaginase)
- BBC3 (BCL2 binding component 3)
- BCL2L11 (BCL2 like 11)
- BCL6 (BCL6 transcription repressor)
- BCR (BCR activator of RhoGEF and GTPase)
- CASP1 (caspase 1)
- CCT6B (chaperonin containing TCP1 subunit 6B)
- CD19 (CD19 molecule)
- CD22 (CD22 molecule)
- CD34 (CD34 molecule)
- CDKN2B (cyclin dependent kinase inhibitor 2B)
- CES2 (carboxylesterase 2)
- CRLF2 (cytokine receptor like factor 2)
- CSF3 (colony stimulating factor 3)
- CXCR4 (C-X-C motif chemokine receptor 4)
- EBI3 (Epstein-Barr virus induced 3)
- FANCB (FA complementation group B)
- FTCD (formimidoyltransferase cyclodeaminase)
- GNA13 (G protein subunit alpha 13)
- HLF (HLF transcription factor, PAR bZIP family member)
- ID3 (inhibitor of DNA binding 3)
- IGH (immunoglobulin heavy locus)
- IL18R1 (interleukin 18 receptor 1)
- KMT2A (lysine methyltransferase 2A)
- KRT20 (keratin 20)
- MME (membrane metalloendopeptidase)
- MS4A1 (membrane spanning 4-domains A1)
- MTTP (microsomal triglyceride transfer protein)
- MYC (MYC proto-oncogene, bHLH transcription factor)
- PBX1 (PBX homeobox 1)
- PC (pyruvate carboxylase)
- PIK3R1 (phosphoinositide-3-kinase regulatory subunit 1)
- PTK2 (protein tyrosine kinase 2)
- RET (ret proto-oncogene)
- S100A16 (S100 calcium binding protein A16)
- SALL3 (spalt like transcription factor 3)
- SMARCA4 (SWI/SNF related BAF chromatin remodeling complex subunit ATPase 4)
- TCF3 (transcription factor 3)
- TSC1 (TSC complex subunit 1)
- TSC2 (TSC complex subunit 2)
- VAV1 (vav guanine nucleotide exchange factor 1)
